Disease: Hailey-Hailey disease
Species: Saccharomyces cerevisiae S288C
Database: Alliance of Genome Resources disease annotations
Description: A pemphigus that is characterized by recurring blistering most commonly occurring in the folds of the skin, particularly the groin and axillary regions, and has material basis in mutations in the ATP2C1 gene that result in loss of adhesion within the skin. Other sites of the body, such as the neck, perianal, and submammary regions, may likewise be affected.
Identifier: DOID:0050429
Synonyms: ATP2C1-RELATED CONDITION; ATP2C1-RELATED DISORDERS; BCPM; benign chronic pemphigus; benign familial pemphigus; familial benign chronic pemphigus
Parent terms: is a autosomal dominant disease; is a Genetic Skin Diseases; is a pemphigus
Evidence codes: IEA electronic annotation; ISS sequence or structural similarity

Associated genes (2):
- PMC1 (calcium-transporting ATPase PMC1): implicated, ISS based on ATP2C1 (Hsa) PMID:15610533
- PMR1 (Ca(2+)/Mn(2+)-transporting P-type ATPase PMR1): implicated, ISS based on ATP2C1 (Hsa) PMID:11741891; ISS based on ATP2C1 (Hsa) PMID:15811312; ISS based on ATP2C1 (Hsa) PMID:31455819 | implicated via orthology, IEA based on ATP2C1 (Hsa), Atp2c1 (Mmu)
